Organism: Homo sapiens
Source: Enrichr library GlyGen Glycosylated Proteins 2022
Set type: proteins carrying a glycan
Resource: https://www.glygen.org/

Genes (48):
ADA2, AEBP1, ALCAM, ASPN, AZGP1, BGN, CD44, CD47, CD59, CHRDL2, CLU, COL12A1, COL6A3, CSN1S1, CTSC, DCN, DSG2, EGFR, EPCAM, GLS, HAVCR2, HP, JCHAIN, KLK3, LAMA4,
LAMB1, LAMP1, LAMP2, LCAT, LGALS3BP, LTF, MAN2A1, MFAP4, MUC5B, OLFML3, PGAP1, PIGR, PIP, POSTN, PPP6R3, PTGDS, PTPRC, SERPING1, SLC3A2, TF, TFRC, UMOD, WFDC2

Gene list: G66760KM
